NONHSAG021670
Homo sapiens, miEAA, NPInter precursor

microRNAs (3):
- hsa-mir-181c
- hsa-mir-181d
- hsa-mir-6807
